DPF3 (double PHD fingers 3)
Homo sapiens, ChEA3 tissue library, muscle

Content: genes co-expressed with the factor in samples of this tissue

Co-expressed genes (300):
MFN2, JPH2, MYO18A, RCSD1, SNTA1, LDB3, HRC, AFG3L2, ACTN2, MYOM1, SDHA, CASZ1, ZNF710, ATP1B1, SPEG, ATP2A2, RBM24, OGDH, ACSS2, ALPK3, CAND2, ACO2, TBC1D4, CAP2, TARS3,
ENTREP1, RILPL1, NFYC, IDH2, CRY2, KIF13A, FAM78A, DGLUCY, TMOD1, ASB2, NNT, MYL3, EEF1A2, DCAF5, EPHX2, CORO6, SMYD1, RALGPS1, SATB1, RRAGD, YPEL2, TRAK1, USP2, BZW2, NDUFS1,
STYXL2, TFEB, PDHA1, CS, MITF, CELSR2, TRAPPC9, PANK4, MTUS1, MYO18B, SUOX, WNK2, UNC45B, TNNC1, RCAN2, MIEF2, USP19, CEP85, KIF1C, SLC25A4, PTCD3, NDUFA10, C22orf39, CAMK2B, DLAT,
RBM38, MLIP, DUSP3, ZNF592, TRIM54, C10orf71, ARHGEF10L, SVIL, GOT1, DCAF8, DNAJB5, FAAH, PDLIM5, ZNF672, VWA7, SLC47A1, UQCRC2, CIPC, AKAP1, FSD2, PRKN, CLPX, CLCN4, CPEB3, MINDY1,
INPP5A, MAPDA, DCAF11, PCCB, SLC20A2, MTFR1L, ALKBH5, TPPP, TACC2, COQ8A, CLUH, PANK1, PFKM, MRS2, CLIC5, VWA8, PRUNE1, CPT1B, FEM1A, ATP5F1A, MYH7, CAMK2A, MVB12B, UQCC1, PICK1,
TCEA3, TCAP, HOMER1, IFNLR1, PRKAR2A, PPP1R3F, FYCO1, KIAA0232, PYGM, ALDH5A1, MRPS25, KLHL33, KCNJ11, RAF1, CACNA1S, KAT8, SYNPO2L, SLC29A2, AP3S2, PRPF40B, TARS2, SIRT5, TADA2B, LONRF2, PLCL1,
KBTBD12, TRDN, C2orf68, FBXW4, PTP4A3, ATP1A2, MAVS, LMOD2, UQCRC1, DENND4B, SLC25A12, CCDC69, NMNAT3, ALDH4A1, MAPT, ALDH1L1, TMEM164, SEMA4D, ADHFE1, JPH1, NOS1, SLC2A4, PDK2, COQ7, SMTNL2,
EPS15L1, DAPK2, ANKRD9, PLPP7, RPL3L, POPDC3, ABHD18, PGM1, AUH, PRSS45P, STAU2, ACAD8, ANKRD23, SEMA6C, HHATL, KLHL30, MLYCD, PPP1R1A, IMMT, SCN4A, ADSS1, FBXO40, HAGH, GYS1, CLCN1,
NDUFV1, MADD, AMER1, LRRC2, FH, SMPX, ATP2B2, STARD7, EPM2A, DTNA, ASB8, NEURL1, GKAP1, GSTM4, DUSP26, LMTK2, PPP1R3B, GFM1, DHTKD1, PDHX, PCBD2, RORC, HSDL2, SH3RF2, RNF157,
PRKCQ, USP13, NT5C1A, KANSL3, AMIGO1, TNRC6C, ZFPM2, PFKFB1, COX10, KCNA7, DIS3L, EEPD1, UBAC1, ZNF76, PPM1B, ART1, ZHX2, USP28, P2RY2, RNF123, TMEM38A, NDRG2, FOXJ2, DYRK1B, RNF10,
MLLT6, ANKRD39, RGS9BP, DCUN1D2, LRRC47, SH3BGR, SEC14L5, GPR157, NEU3, MYLK2, SLC25A42, PHKG1, MCRIP2, PPIP5K1, MYOZ1, RMND5B, RPP14, ENO3, MAPK12, DCAF6, MTARC2, PIP4K2B, LMOD3, CECR2, TRIM7,
PARVB, STRIP2, TMCC1, THRB, GPHN, UBE2G1, APOBEC2, MYH7B, ASB10, HSPA2, KCNJ12, RILP, BAG1, TMOD4, FBXL17, AC013461.1, PLA2G4C, REPIN1, SYNPO, MAU2, TXLNB, ESRRB, SETD3, MYOZ3, IPO13
